Organism: Drosophila melanogaster
Source: Gene Ontology annotations
Aspect: molecular function
Evidence codes: ISS sequence or structural similarity

Genes annotated directly (2):
- inaC (inactivation no afterpotential C): enables, ISS
- Pkc53E (Protein C kinase 53E): enables, ISS

GO term: calcium,diacylglycerol-dependent serine/threonine kinase activity
Calcium-dependent catalysis of the reaction: ATP + a protein = ADP + a phosphoprotein. This reaction is activated in the presence of diacylglycerol and calcium.
Identifier: GO:0004698
Synonyms: calcium-dependent PKC activity; conventional protein kinase C activity
Parent terms: is a diacylglycerol-dependent serine/threonine kinase activity; is a calcium-dependent protein serine/threonine kinase activity
